RARG (retinoic acid receptor gamma)
Homo sapiens, ChEA3 tissue library, prostate

Content: genes co-expressed with the factor in samples of this tissue

Co-expressed genes (300):
PLCD3, NECTIN1, TRIM29, RAPGEFL1, SFN, CAPN1, MSLN, ELF4, PDLIM1, LPCAT4, ST6GALNAC2, ZNF219, TRIP10, ARL4D, TRIM47, PI4K2A, FOXN1, LRRC8A, NAB2, PROSER2, TRIP6, HR, IER5, TICAM1, DBNDD2,
KRT17P3, SDC4, GJB3, CARD10, DUOXA1, ALS2CL, TJP2, NIBAN2, MMP28, PPL, AJUBA, KRT17, ARHGAP23, LPAR5, SH3BP1, AVPI1, MISP, KRT4, ITPR3, GSTP1, EHD2, RAB7B, ACTN4, LY6E, PRICKLE3,
SDC1, TBC1D2, CGB7, THOC6, PLD2, MROH6, AGPAT2, ASS1, SSH3, DCAF15, TPBG, CTB-60B18.22, RIPK4, PITPNM1, KRT16, ANXA8, FANCE, KRT17P2, RHOG, GIPC1, EIF6, GNA15, TGM1, BAK1, XXBAC-BPG246D15.9,
GPR87, BICD2, S100A16, CLTB, SLC4A11, NTF4, SOX15, TNIP1, CAPG, KRT17P1, TUBB6, CEBPB, B3GNT8, MANBAL, EFNB1, FSTL3, PPP1R13L, KRT16P4, INF2, EPHA2, MINK1, UBC, RAB34, PPP4C, UBTD1,
ARHGEF18, TRIM16, PDLIM4, LYPD3, ZNF750, DEDD2, PLEKHF1, CLIC3, MICALL1, PLIN3, LY6D, KRT9, GTF3C5, CRYBG2, CDK18, KRT17P6, PLP2, TENT5B, PFKP, TNFAIP2, S1PR5, HOXD11, GDPD3, PGAP4, KLF5,
TAX1BP3, ADAM8, SHKBP1, PAK6, TAP2, KRT19, MGAT4B, ST6GALNAC4, HMGA1, AMN, TNFRSF12A, CPNE1, B4GALNT3, SLC2A1, KRT19P1, HOMER3, BBLN, TMEM256-PLSCR3, CDH3, VDR, ACSS2, HGS, IKBKG, MTSS2, MST1R,
MDFI, KRT13, TRAF7, BNC1, FOXE1, ETHE1, EPS8L2, SLC16A5, SLC10A3, MVP, TOR4A, SERPINB13, KRT16P3, KCND1, PHF19, GRB7, CARD19, GPR108, KRT14, FLII, ANXA8L1, SIRPA, LAMB3, FRMD8, NOC4L,
KRT5, TMEM63B, IL20RB, ZNF574, C19orf33, DLK2, TMBIM1, FNDC11, SLC7A5, PPP1R18, STK24, SLC3A2, PTPRH, NELFB, SDCBP2, FAT2, ARRDC2, MAP1LC3B2, AMOTL2, IER3, UNC93B1, ZDHHC7, CAV2, PRSS22, RHBDF2,
ZNF185, CHMP1A, S100A14, PHLDA2, EHD4, DDIT4, CBLC, PPP6R1, RP11-432N13.2, JUP, CSTB, SH3GL1, LSR, RP11-989E6.13, CD82, PEDS1-UBE2V1, MAPK7, ACD, RELB, FSCN1, RIN1, REEP4, AC015688.3, UBALD2, SLC25A28,
B3GNT3, PSMB10, VAT1, RP11-1166P10.1, SLC25A43, PXDC1, ARPC1B, DTX4, OSBPL3, ZNF296, TCIRG1, CDC42EP4, PPP4R1, MAP3K9, TINAGL1, TRPV4, HSPBP1, RHCG, CYBA, NRM, ADGRF4, YWHAH, KRT7, ADRM1, NR1D1,
RGS19, ERF, TKT, SACK1G, RHOD, RABGGTA, ITGB4, DDR1, PLEK2, ITGA3, AKIRIN2, BCL9L, LGALS3, UBAC1, LMO1, PHLDA3, SPHK1, VGLL1, NFKBIE, TPD52L2, AFAP1L1, SLC31A2, CNN2, ETNK2, ZNF408,
CDC25B, PLEKHG6, PCIF1, DSC3, HCG4B, NR1H2, FXYD5, TNFRSF1A, IFFO2, IDH3B, GALNT14, TNFAIP1, RTKN, CDKN2A, KYAT1, HAS3, SEMA4B, PPARD, NTN4, KRT15, HLA-H, DAB2IP, RBM42, ADCY3, SCNN1A
